Disease: suppurative otitis media
Species: Rattus norvegicus
Database: Rat Genome Database disease ontology annotations
Description: A otitis media which involves inflammation of the middle ear with infected effusion containing pus.
Identifier: DOID:11506
Synonyms: otitis media with effusion - purulent; Purulent Otitis Media
Parent terms: is a otitis media; is a Suppuration
Evidence codes: ISO sequence orthology

Genes annotated directly (5):
- Tlr2 (toll-like receptor 2): ISO PMID:22883581
- Alb (albumin): ISO PMID:1696441
- Tlr4 (toll-like receptor 4): ISO PMID:22883581
- Ifng (interferon gamma): disease progression, ISO PMID:19640314
- A2m (alpha-2-macroglobulin): ISO PMID:1696441
